GO term: pre-replicative complex assembly involved in nuclear cell cycle DNA replication
Species: Saccharomyces cerevisiae S288C
Database: Gene Ontology annotations
Description: The aggregation, arrangement and bonding together of a set of components to form the nuclear pre-replicative complex, a protein-DNA complex that forms at the eukaryotic DNA replication origin and is required for replication initiation.
Identifier: GO:0006267
Synonyms: nuclear pre-replicative complex assembly
Parent terms: is a pre-replicative complex assembly involved in cell cycle DNA replication; part of nuclear DNA replication
Aspect: biological process
Evidence codes: IDA direct assay; IEA electronic annotation; IGI genetic interaction; IMP mutant phenotype

Genes annotated directly (19):
- ORC4 (origin recognition complex subunit 4): involved in, IDA PMID:16824194
- RIX1 (Rix1p): involved in, IMP PMID:22421151
- MCM4 (MCM DNA helicase complex subunit MCM4): involved in, IDA PMID:16824194; IEA
- ORC6 (origin recognition complex subunit 6): involved in, IDA PMID:16824194
- MCM2 (MCM DNA helicase complex subunit MCM2): involved in, IDA PMID:16824194; IEA
- IPI3 (chromatin-binding/pre-rRNA-processing protein IPI3): involved in, IMP PMID:22421151
- MCM6 (MCM DNA helicase complex subunit MCM6): involved in, IDA PMID:16824194; IEA
- NOC3 (Noc3p): involved in, IMP PMID:22421151
- ORC1 (origin recognition complex subunit 1): involved in, IDA PMID:16824194; IMP PMID:9335335
- BMH2 (14-3-3 family protein BMH2): involved in, IGI with BMH1 PMID:19934224
- IPI1 (Ipi1p): involved in, IMP PMID:22421151
- ORC3 (origin recognition complex subunit 3): involved in, IDA PMID:16824194
- TAH11 (Tah11p): involved in, IDA PMID:16824194
- MCM7 (DNA replication licensing factor MCM7): involved in, IDA PMID:16824194; IEA
- MCM5 (MCM DNA helicase complex subunit MCM5): involved in, IDA PMID:16824194; IEA
- ORC5 (origin recognition complex subunit 5): involved in, IDA PMID:16824194
- ORC2 (origin recognition complex subunit 2): involved in, IDA PMID:16824194
- MCM3 (MCM DNA helicase complex subunit MCM3): involved in, IDA PMID:16824194; IEA
- CDC6 (AAA family ATPase CDC6): involved in, IMP PMID:10075735; IDA PMID:16824194; IMP PMID:23376927; IMP PMID:8538771; 1 more
